# protein-containing complex destabilizing activity

Organism: Aspergillus nidulans FGSC A4
Source: Gene Ontology annotations
Aspect: molecular function
Evidence codes: IEA electronic annotation

A molecular function that involves direct binding to one of the subunits of a protein-containing complex and promoting the dissociation of one or many subunits. This often happens by changing the conformation of the protein being bound, which decreases its affinity for the rest of the complex.

Genes annotated directly (1):
- ANIA_04721 (putative RNA helicase-like splicing factor (HRH1)): enables, IEA

Further genes annotated to more specific terms (2):
- ANIA_03691 (putative AAA family ATPase)
- cdc48 (AAA family ATPase CDC48)

Identifier: GO:0140776
Parent terms: is a molecular_function
Child terms with annotated genes: ATP-dependent protein disaggregase activity (1); microtubule destabilizing activity (1)
